# prephenate dehydrogenase (NAD+) activity

Organism: Arabidopsis thaliana
Source: Gene Ontology annotations
Aspect: molecular function
Evidence codes: IEA electronic annotation

Catalysis of the reaction: NAD+ + prephenate = (4-hydroxyphenyl)pyruvate + CO2 + NADH.

Genes annotated directly (2):
- AT1G15710 (prephenate dehydrogenase family protein): enables, IEA
- AT5G34930 (arogenate dehydrogenase): enables, IEA

Identifier: GO:0008977
Parent terms: is a oxidoreductase activity, acting on the CH-CH group of donors, NAD or NADP as acceptor
